GO term: vitamin A import into cell
Species: Mus musculus
Database: Gene Ontology annotations
Description: The directed movement of vitamin A from outside of a cell, across the plasma membrane and into the cytosol. Vitamin A is any of several retinoid derivatives of beta-carotene, primarily retinol, retinal, or retinoic acid.
Identifier: GO:0071939
Synonyms: vitamin A uptake
Parent terms: is a vitamin transmembrane transport; is a vitamin A transport; is a import into cell; is a lipid import into cell
Aspect: biological process
Evidence codes: IBA biological aspect of ancestor; IMP mutant phenotype

Genes annotated directly (2):
- Stra6l (STRA6-like): acts upstream of or within, IMP (occurs in hepatocyte) PMID:23105095 | involved in, IBA
- Rbp4 (retinol binding protein 4, plasma): acts upstream of or within, IMP (occurs in optic cup) PMID:12484775
